positive regulation of apoptotic signaling pathway
Danio rerio, Gene Ontology annotations

Any process that activates or increases the frequency, rate or extent of apoptotic signaling pathway.

Identifier: GO:2001235
Synonyms: positive regulation of apoptotic signalling pathway
Parent terms: is a positive regulation of signal transduction; is a positive regulation of apoptotic process; is a regulation of apoptotic signaling pathway
Regulates: positively regulates apoptotic signaling pathway
Child terms with annotated genes: positive regulation of extrinsic apoptotic signaling pathway (5); positive regulation of intrinsic apoptotic signaling pathway (3)
Aspect: biological process
Evidence codes: IBA biological aspect of ancestor

Genes annotated directly (1):
- si:dkey-29h14.10 (si:dkey-29h14.10): involved in, IBA

Further genes annotated to more specific terms (8):
bcl10, fadd, fbxw7, nck1a, nck1b, si:ch211-158d24.4, si:ch211-218c6.8, tnfb
